# DEC205+ DC - Spleen

Organism: Homo sapiens
Source: Enrichr library HuBMAP ASCTplusB augmented 2022
Set type: marker genes of a cell type
Resource: https://hubmapconsortium.github.io/ccf-asct-reporter/

Genes (103):
- ACTB (actin beta)
- AKAP11 (A-kinase anchoring protein 11)
- AMPD3 (adenosine monophosphate deaminase 3)
- ANXA5 (annexin A5)
- APH1B (aph-1B gamma-secretase subunit)
- APOL3 (apolipoprotein L3)
- APPL2 (adaptor protein, phosphotyrosine interacting with PH domain and leucine zipper 2)
- ARFGEF2 (ARF guanine nucleotide exchange factor 2)
- ARHGAP19 (Rho GTPase activating protein 19)
- ARL5B (ARF like GTPase 5B)
- ASB1 (ankyrin repeat and SOCS box containing 1)
- ATG2B (autophagy related 2B)
- BCL2L13 (BCL2 like 13)
- BTBD1 (BTB domain containing 1)
- CASP8 (caspase 8)
- CD46 (CD46 molecule)
- CD74 (CD74 molecule)
- CD99L2 (CD99 molecule like 2)
- CEP120 (centrosomal protein 120)
- CFLAR (CASP8 and FADD like apoptosis regulator)
- CGAS (cyclic GMP-AMP synthase)
- CHD2 (chromodomain helicase DNA binding protein 2)
- CHD9 (chromodomain helicase DNA binding protein 9)
- CREBL2 (cAMP responsive element binding protein like 2)
- CST3 (cystatin C)
- CTDSP2 (CTD small phosphatase 2)
- DENND11 (DENN domain containing 11)
- ENDOD1 (endonuclease domain containing 1)
- ERCC5 (ERCC excision repair 5, endonuclease)
- ERCC6 (ERCC excision repair 6, chromatin remodeling factor)
- FBXL4 (F-box and leucine rich repeat protein 4)
- FNBP1 (formin binding protein 1)
- HACD2 (3-hydroxyacyl-CoA dehydratase 2)
- HLA-DMA (major histocompatibility complex, class II, DM alpha)
- HLA-DPA1 (major histocompatibility complex, class II, DP alpha 1)
- HLA-DRA (major histocompatibility complex, class II, DR alpha)
- HLA-DRB1 (major histocompatibility complex, class II, DR beta 1)
- IFI30 (IFI30 lysosomal thiol reductase)
- ITGAX (integrin subunit alpha X)
- KCTD18 (potassium channel tetramerization domain containing 18)
- KLF12 (KLF transcription factor 12)
- KLHL36 (kelch like family member 36)
- LASP1 (LIM and SH3 protein 1)
- LIG4 (DNA ligase 4)
- LNPEP (leucyl and cystinyl aminopeptidase)
- LPGAT1 (lysophosphatidylglycerol acyltransferase 1)
- LY75 (lymphocyte antigen 75)
- LYN (LYN proto-oncogene, Src family tyrosine kinase)
- LYSMD3 (LysM domain containing 3)
- MGAT5 (alpha-1,6-mannosylglycoprotein 6-beta-N-acetylglucosaminyltransferase)
- MIGA1 (mitoguardin 1)
- MMGT1 (membrane magnesium transporter 1)
- MORC3 (MORC family CW-type zinc finger 3)
- MTR (5-methyltetrahydrofolate-homocysteine methyltransferase)
- N4BP1 (NEDD4 binding protein 1)
- NARS2 (asparaginyl-tRNA synthetase 2, mitochondrial)
- NHLRC2 (NHL repeat containing 2)
- NUDT16 (nudix hydrolase 16)
- PDE4DIP (phosphodiesterase 4D interacting protein)
- PDXK (pyridoxal kinase)
- PHC3 (polyhomeotic homolog 3)
- PIGC (phosphatidylinositol glycan anchor biosynthesis class C)
- PIKFYVE (phosphoinositide kinase, FYVE-type zinc finger containing)
- PITPNB (phosphatidylinositol transfer protein beta)
- POGK (pogo transposable element derived with KRAB domain)
- PPP1R15B (protein phosphatase 1 regulatory subunit 15B)
- PTPN11 (protein tyrosine phosphatase non-receptor type 11)
- RAB29 (RAB29, member RAS oncogene family)
- RBSN (rabenosyn, RAB effector)
- RECQL (RecQ like helicase)
- S100PBP (S100P binding protein)
- SEC22C (SEC22 homolog C, vesicle trafficking protein)
- SETDB2 (SET domain bifurcated histone lysine methyltransferase 2)
- SETX (senataxin)
- SHLD2 (shieldin complex subunit 2)
- SKIC3 (SKI3 subunit of superkiller complex)
- SLC16A7 (solute carrier family 16 member 7)
- SNX19 (sorting nexin 19)
- SPG11 (SPG11 vesicle trafficking associated, spatacsin)
- TGFBR2 (transforming growth factor beta receptor 2)
- TGOLN2 (trans-golgi network protein 2)
- THEMIS2 (thymocyte selection associated family member 2)
- TMEM170A (transmembrane protein 170A)
- TNFRSF10B (TNF receptor superfamily member 10b)
- TTC33 (tetratricopeptide repeat domain 33)
- UBXN7 (UBX domain protein 7)
- UFL1 (UFM1 specific ligase 1)
- UROS (uroporphyrinogen III synthase)
- USP33 (ubiquitin specific peptidase 33)
- VPS13C (vacuolar protein sorting 13 homolog C)
- WDFY1 (WD repeat and FYVE domain containing 1)
- WDR11 (WD repeat domain 11)
- WDR75 (WD repeat domain 75)
- XRN1 (5'-3' exoribonuclease 1)
- ZBTB1 (zinc finger and BTB domain containing 1)
- ZFAND4 (zinc finger AN1-type containing 4)
- ZNF280C (zinc finger protein 280C)
- ZNF343 (zinc finger protein 343)
- ZNF41 (zinc finger protein 41)
- ZNF614 (zinc finger protein 614)
- ZNF641 (zinc finger protein 641)
- ZNF770 (zinc finger protein 770)
- ZSCAN12 (zinc finger and SCAN domain containing 12)
